# glycerol catabolic process (GO:0019563)

Organism: Homo sapiens
Source: miEAA, GO Annotations indirect mature

microRNAs (79):
- hsa-miR-10a-5p
- hsa-miR-1182
- hsa-miR-1207-5p
- hsa-miR-1255a
- hsa-miR-1255b-5p
- hsa-miR-125a-5p
- hsa-miR-1266-3p
- hsa-miR-129-5p
- hsa-miR-140-3p
- hsa-miR-15a-5p
- hsa-miR-16-5p
- hsa-miR-193b-3p
- hsa-miR-195-5p
- hsa-miR-1976
- hsa-miR-2116-5p
- hsa-miR-22-5p
- hsa-miR-26b-3p
- hsa-miR-26b-5p
- hsa-miR-30a-5p
- hsa-miR-30c-1-3p
- hsa-miR-30c-2-3p
- hsa-miR-3202
- hsa-miR-320a-3p
- hsa-miR-320b
- hsa-miR-331-3p
- hsa-miR-3616-3p
- hsa-miR-3622a-5p
- hsa-miR-3672
- hsa-miR-383-3p
- hsa-miR-4315
- hsa-miR-432-3p
- hsa-miR-4423-5p
- hsa-miR-4436b-3p
- hsa-miR-4468
- hsa-miR-4476
- hsa-miR-4524a-3p
- hsa-miR-4524b-3p
- hsa-miR-4533
- hsa-miR-4632-5p
- hsa-miR-4677-5p
- hsa-miR-4717-5p
- hsa-miR-4719
- hsa-miR-4722-3p
- hsa-miR-4736
- hsa-miR-4763-3p
- hsa-miR-4790-5p
- hsa-miR-483-3p
- hsa-miR-5004-3p
- hsa-miR-5008-5p
- hsa-miR-564
- hsa-miR-578
- hsa-miR-582-5p
- hsa-miR-593-5p
- hsa-miR-6081
- hsa-miR-6089
- hsa-miR-615-3p
- hsa-miR-649
- hsa-miR-6501-5p
- hsa-miR-6727-3p
- hsa-miR-6731-5p
- hsa-miR-6735-5p
- hsa-miR-6744-5p
- hsa-miR-6747-3p
- hsa-miR-6755-5p
- hsa-miR-6788-5p
- hsa-miR-6864-3p
- hsa-miR-6871-5p
- hsa-miR-6876-5p
- hsa-miR-6878-5p
- hsa-miR-6879-5p
- hsa-miR-7150
- hsa-miR-7153-3p
- hsa-miR-744-3p
- hsa-miR-7515
- hsa-miR-767-5p
- hsa-miR-7843-5p
- hsa-miR-8055
- hsa-miR-8085
- hsa-miR-873-5p
